Cell type: Tissue resident memory T(TRM) cell, Skin
Species: Homo sapiens
Database: CellMarker 2.0
Papers: T-cell subsets in the skin and their role in inflammatory skin disorders. Allergy 2021 (PMID 34559894) | Classification of human chronic inflammatory skin disease based on single-cell immune profiling. Science immunology 2022 (PMID 35427179)
Tissue: Skin
Condition: normal

Marker genes (4):
- ITGA1 (integrin subunit alpha 1): reported as CD49a; review (PMID 34559894)
- CD69 (CD69 molecule): experiment (PMID 35427179); review (PMID 34559894)
- ITGAE (integrin subunit alpha E): reported as CD103; experiment (PMID 35427179); review (PMID 34559894)
- CXCR6 (C-X-C motif chemokine receptor 6): experiment (PMID 35427179)
